cytoplasmic stress granule
Homo sapiens, miEAA, miRPathDB GO Cellular component mature

microRNAs (45):
hsa-let-7b-5p, hsa-miR-1229-3p, hsa-miR-124-3p, hsa-miR-125a-5p, hsa-miR-125b-5p, hsa-miR-1277-5p, hsa-miR-128-3p, hsa-miR-1296-5p, hsa-miR-135a-5p, hsa-miR-145-5p, hsa-miR-16-5p, hsa-miR-182-5p, hsa-miR-187-5p, hsa-miR-190a-3p, hsa-miR-21-5p, hsa-miR-218-5p, hsa-miR-221-3p, hsa-miR-222-3p, hsa-miR-27a-3p, hsa-miR-27b-3p, hsa-miR-30a-5p, hsa-miR-30b-5p, hsa-miR-340-5p, hsa-miR-34a-5p, hsa-miR-3684,
hsa-miR-3973, hsa-miR-410-3p, hsa-miR-4318, hsa-miR-4723-5p, hsa-miR-484, hsa-miR-5011-5p, hsa-miR-513a-5p, hsa-miR-548a-3p, hsa-miR-548ar-3p, hsa-miR-548az-3p, hsa-miR-548e-3p, hsa-miR-548f-3p, hsa-miR-615-3p, hsa-miR-649, hsa-miR-6870-5p, hsa-miR-7111-5p, hsa-miR-7112-5p, hsa-miR-744-5p, hsa-miR-7844-5p, hsa-miR-9-5p
